# yolk synthesis in males

Organism: Caenorhabditis elegans
Source: WormBase phenotype annotations

Males generate yolk, the nutrient protein, normally produced and secreted by hermaphrodite or female intestinal cells.

Genes whose perturbation gives this phenotype (1):
- mab-3 (Protein male abnormal 3): (allele) WB:WBVar00143854

Identifier: WBPhenotype:0000445
Parent terms: is a yolk synthesis variant
